# Hematopoietic cells, Blood

Organism: Homo sapiens
Source: singleCellBase
Tissue: Blood

Markers, PMID 32386542 (4):
EMCN, CRHBP, AVP, HLF

Markers, PMID 32470390 (1):
HOXA9

Subtypes: Hematopoietic stem and progenitor cells
Papers: Single-Cell Analyses Reveal Megakaryocyte-Biased Hematopoiesis in Myelofibrosis and Identify Mutant Clone-Specific Targets | Extensive Remodeling of the Immune Microenvironment in B Cell Acute Lymphoblastic Leukemia
